Organism: Mus musculus
Source: singleCellBase
Tissue: Kidney

Markers, PMID 30948627 (1):
Il7r

Markers, PMID 32970632 (5):
- Ccf5
- Ltb (lymphotoxin B)
- Nkg7 (natural killer cell group 7 sequence)
- Tnfrsf8 (tumor necrosis factor receptor superfamily, member 8)
- Trpc2 (transient receptor potential cation channel, subfamily C, member 2)

Markers, PMID 32970632 (4):
- Ccf5
- Ltb (lymphotoxin B)
- Tnfrsf8 (tumor necrosis factor receptor superfamily, member 8)
- Trpc2 (transient receptor potential cation channel, subfamily C, member 2)

Cell type: Lymphocyte cells, Kidney
Subtypes: Innate lymphoid cells (ILCs); T lymphocyte-1; T lymphocyte-2
Papers: Single-Cell RNA Sequencing Identifies Candidate Renal Resident Macrophage Gene Expression Signatures across Species | Single cell transcriptomics of Mouse kidney transplants reveals a myeloid cell pathway for transplant rejection
